Organism: Gallus gallus
Source: Gene Ontology annotations
Aspect: biological process
Evidence codes: IEA electronic annotation

Genes annotated directly (2):
- NOTCH2 (notch 2): involved in, IEA
- NOTCH1 (notch 1): involved in, IEA

GO term: cellular response to tumor cell
Any process that results in a change in state or activity of a cell (in terms of movement, secretion, enzyme production, gene expression, etc.) as a result of a stimulus from a tumor cell.
Identifier: GO:0071228
Parent terms: is a response to tumor cell; is a cellular response to biotic stimulus
